Gene list: NCI-H2126
Species: Homo sapiens
Database: Harmonizome dataset GDSC Cell Line Gene Expression Profiles
Set type: cell line
Association: gene-cell line associations by differential expression of gene across cell lines
Measurement: gene expression by microarray

High expression (208):
FURIN, INSL4, GOLGA5, YIPF6, STEAP4, PTS, EFCAB14, EML2, CASP9, LMO7, SYTL2, PEX11A, PDE4D, APH1B, TSKU, BDKRB2, PTGES, OPN3, GOLM1, ETS2, SYT5, SLC1A6, CNNM4, SF3A3, FGA,
SLURP1, MSMB, CTSL, CMPK1, SGPP1, FZD10, PSCA, ALDH3B1, LGSN, FGG, CNPY2, GOLPH3, NR4A2, RND1, NANS, SMARCA1, BCAS1, HSPA13, SLC50A1, ARL1, SLC16A4, SLC15A1, LARP4, GSTK1, PPCS,
KDELR1, PISD, PCYOX1, CPE, NDUFV2, HFE, SERHL, FUCA1, TMED10, TRIM31, SERHL2, ARFGAP3, GPR107, TRIP11, SCP2, PRPS1, NDUFAF1, FNDC3A, CCN5, LPGAT1, TMED3, ALDH18A1, PPT1, TM9SF1, DIO2,
ARNT2, FKBP11, CDH5, PRKAG1, ETV3, TFF1, KDELR3, KLHL2, MGAT4A, DNASE1L1, SLC35A2, E2F4, TAF1, SRPRA, KLK8, TTYH1, GALNT12, FPGT, USO1, NR4A1, ECH1, VIPR2, LINS1, BPIFA1, CPM,
ADORA1, MYCBP, EFNA1, UBE4A, ADAM15, BUD23, SH3YL1, RHOB, PROP1, DPAGT1, RCN3, TOB1, B4GALT4, FN3K, ADIPOR1, MPZL2, ZMPSTE24, CHMP1B, ETFA, SERPINA2, HILPDA, SLC30A5, PTP4A1, SPG21, ABCG2,
FGB, CHMP2A, WDR44, TSLIG3A, PKLR, CYP1B1, CGA, CACNB2, IFT20, TVP23B, SEC23A, NDUFA10, ANGPTL4, SCAF11, OCRL, LGR4, YIF1A, TMEM59, TSPAN1, TNNI3, ELAPOR1, CEACAM5, RDX, FKBP2, PIGF,
NR4A3, TMEM135, PLAAT2, IL13RA1, GALNT3, RAP2C, MGAT3, ID1, PRKAB1, CIB1, MXRA5, FA2H, UPK3A, POU3F4, SLC2A10, HMGB3, CUL5, MYOG, GALK2, SMOX, FOS, IRS2, SRP54, PIP, TMEM144,
PDIA4, RPN1, MAP3K8, BDKRB1, SYNJ2BP, ZG16, IFNA5, RIDA, PON3, GCNT3, IMPACT, PRRG3, CSNK1E, HAL, PLAAT4, ARCN1, AQP3, TULP2, SIK1, SETD3, POT1, ERGIC3, C1GALT1C1, SDF2L1, ATP6V1B1,
P2RY6, PGRMC1, XBP1, ST3GAL4, GMCL1, MIA2, WSB1, REXO2

Low expression (247):
MBD1, HNRNPUL1, RNF126, KAT2B, USP19, CXXC1, NIPA2, CDC34, TXNL4A, ENO2, TMT1A, HEMK2, PAF1, RNF138, NDUFB6, SEPTIN7, CDK4, UBE3A, PTBP1, ZFTRAF1, ZZEF1, TBPL1, DOK5, ANKLE2, COL14A1,
CHCHD3, PCDHGA10, PLEKHO2, PPIF, MAP3K3, DPYSL2, WDR18, POLR2E, CHST2, WDR6, UBE2D2, UBE2B, DGKZ, MED16, NCF2, MTMR8, DENR, OLA1, CIITA, GIT1, BRPF1, TRAPPC12, CSTF3, ZNF211, CTNNAL1,
COPS7B, UBE2I, SF1, MATR3, CTDP1, CCDC92, HDAC5, G3BP1, FYN, MBD2, ADRA2A, KHSRP, RBM6, TGIF2, SUN2, SLC20A1, GSTM2, GNL1, RAD54L2, PRSS12, ZC3H7A, INVS, SLC2A6, MEOX2, ZNF271P,
NXPE3, PDLIM7, ZFP37, EWSR1, ACIN1, PSMD9, ECHDC1, ZNF43, MASP2, KDM4B, RHO, OAZ1, NRIP3, TYRO3, BUB3, OLFML2A, TOLLIP, TNC, MGAT5, KIF2A, RANBP3, NCOR2, TBX6, FLNA, USP6NL,
UCKL1, SLC43A1, ZNF142, NUBP2, N4BP1, DENND1A, SMARCB1, RPS6KB2, ZBTB40, AMDHD2, TJAP1, KLHL21, GTF3C1, MYO9B, TCTA, U2SURP, NRF1, PIPOX, CWC25, ALK, CACNB1, SAP30L, ADNP2, MALT1, NARS1,
POLRMT, CNDP2, GNG7, CREB5, MAU2, DGCR11, TXNL1, NXF1, GRIP2, XPC, ITFG2, VAC14, MTCH2, MAPK7, ARHGEF2, POLE, PFKM, GINS3, SUGP2, SFSWAP, TSC22D4, ZNF764, RIGI, PPP4R2, FAM53B,
SAMD9, TGS1, NT5DC2, TGFBRAP1, DCTN3, PPP2R2D, ARHGDIA, ADD1, SDC2, TPRA1, MEGF9, HSPA4L, DOP1A, BGLAP, MYO1F, AKAP13, ARL6IP4, PIM2, TADA3, GJD2, STK11, NKX3-2, MAP4K2, WIZ, DIABLO,
PAOX, MARCHF1, LARP1, IL2, TMEM158, CARM1, SLC43A3, GPX1, ZCCHC8, SETD2, FOCAD, ATP6V1H, ACD, COL7A1, PSMC3IP, DISC1, H1-10, KCTD12, TBCC, BFAR, POU6F1, GMPS, EP400, ATF5, HARS1,
ZNF592, TATDN2, H2AC14, ASPN, SHMT2, GNAI2, PRPF19, PARP16, RAB40B, ILKAP, IP6K2, PEA15, WDR7, GSPT1, FZD2, MTMR9, CD52, TCF12, ST3GAL2, UGT8, HAMP, SARNP, PHOX2A, MICB, RIF1,
SPOP, PIAS2, P2RY4, GTPBP2, YARS2, ATP5F1A, MRPL4, RGS7, FADS3, RCL1, H3C2, UBTD1, ESYT1, CEP97, BRCC3, PLAGL2, STMN1, MANEA, ASB6, SSH1, DUOX1, CENPO
